Phenotype: GM2-ganglioside accumulation
Species: Homo sapiens
Database: Human Phenotype Ontology gene annotations
Description: Cellular accumulation of GM2 gangliosides.
Identifier: HP:0003495
Parent terms: is a Ganglioside accumulation

Genes with this phenotype in their diseases (2):
- GM2A (ganglioside GM2 activator): Tay-Sachs disease AB variant (OMIM:272750, 1/1)
- HEXA (hexosaminidase subunit alpha): Tay-Sachs disease (OMIM:272800)
